Organism: Homo sapiens
Source: ChEA3 tissue library, muscle
Content: genes co-expressed with the factor in samples of this tissue

Co-expressed genes (300):
SLC37A4, ENSA, DCUN1D2, LBX1, AKTIP, COQ9, ADSL, RITA1, NDRG2, DEXI, HOXA7, PGAM2, LRRC20, C15orf61, STAC3, HOXC10, ACYP2, FAM220A, ANKRD40, ZC3HC1, SCN1B, IMPA2, TMEM143, ST3GAL3, TMOD4,
UBAC1, DUSP26, FBP2, UBL4A, HOXC9, CACNG6, MYOZ3, MACROD1, PHYH, AAMDC, GAMT, HADH, CLYBL, FAM53C, TADA2B, SNX20, GOT2, TMEM38A, ADSS1, COQ10A, MTLN, UBE2D4, DUSP13B, HJV, KCNS3,
EIF4E3, PHKG1, PLPP7, BTBD6, PABPC4, LSMEM1, COX6A2, DBNDD2, FXYD1, PPM1J, ANKRD23, FOXO4, ARIH2, ACADS, LMO1, ASB12, KCNJ12, RPL3L, RP11-451G4.2, LDHD, MAPK12, PLAAT1, ATPAF1, SAMM50, RPUSD4,
C22orf39, TMEM52, NMNAT3, PEBP4, KCNA7, SLC38A3, ALDH5A1, PGPEP1L, CD38, COQ7, MAFA, SLC24A3, SHISA4, TRIM7, NEURL1, ASB10, DUSP28, CACNA2D3, CUTC, RPP25L, PPP1R1A, CACNG1, SRRD, RSAD1, DMTN,
IDI2, FAM50B, DUSP29, ANK1, TMEM233, LTAP1, DVL1, DHRS7C, OSBPL1A, CTDNEP1, YIPF7, TBX1, CDNF, LRRC14B, CLIC5, CHRNA10, PGM1, SMCO1, SLC25A11, ARX, CNKSR1, C19orf47, CCDC28B, PEX5, NKAIN1,
TNNC2, FHOD1, ESRRA, FUNDC2, ACSM5, CMBL, DNASE1L1, IPO13, DNAJB6, DDO, SDHC, MB, MYOZ1, ENO3, MAOB, RNF157, TCAP, ILRUN, COBL, SYPL2, EOLA1, KCNJ11, PERM1, AGMAT, MAF1,
CBX7, MRPS24, NRDC, TMEM11, FAM78B, NIPSNAP2, MYADML2, TM6SF1, NDUFB10, MECR, DYRK1B, HOXA9, KLHL38, DHPS, FITM1, KRT8P12, S100A1, ZNF784, ACADM, ZBED1, PGP, ANKRD46, COQ3, NIPSNAP3B, STBD1,
ST6GALNAC2, CAMK2A, STK25, FHL3, UBE2QL1, SETD3, TNNI2, SMDT1, MRPS9, COQ2, SH2B2, PROB1, XTBD1, MESP1, TSPAN7, TUBA8, UBE2D1, PYGM, HTATSF1, AKAP1, UQCRFS1, EEF1A2, PPP3CB, RORC, RILP,
SGCA, WDTC1, RTN2, NARS2, CCM2L, TCEA3, GIMAP7, PARVB, WDR62, NOL3, MRPL38, MYLK2, GID4, VPS4A, CKM, MDH2, TEF, TUBA4A, AKAP7, SEMA6C, COQ8A, AIMP2, C11orf71, LINGO4, ZNF76,
HIF1AN, MRPS18B, TBCE, RNF128, ADHFE1, ART1, PRSS56, ZNRF1, EPM2A, FASTK, DIS3L, SLN, CHCHD3, SUCLG2, DNAJA3, SUCLA2, ACADVL, GKAP1, CYC1, VDAC3, CRAT, CACNB1, CFAP46, HIRIP3, SGCG,
P2RY2, ATG4D, SPRYD7, HIBADH, SIRT5, GPD1, ASB8, MRPL16, GNPAT, PLA2G4F, RAB40B, TECR, FKBP3, SNRNP25, PDHX, PTPN3, ENDOG, KBTBD12, CNNM4, NDUFS3, SLC25A30, RASA4B, PIP4K2B, PRKN, CNBP,
DYNLL2, ACAT1, ALDH1L1, CCDC69, RGMA, GPT, SHMT1, TCF15, PRKRA, COX10, CKMT2, UCP3, SEMA4D, SLC25A12, IDH2, PRKCQ, CIMIP2B, CHCHD4, D2HGDH, KBTBD13, POPDC3, GMPR, ASB15, NUDT8, KIF1C

Transcription factor: HOXA10 (homeobox A10)
